Gene set: marasmus
Species: Homo sapiens
Database: Harmonizome dataset DISEASES Text-mining Gene-Disease Association Evidence Scores
Set type: disease
Association: gene-disease associations from automated text-mining of biomedical literature
Measurement: association by text-mining

Genes (41):
- ALB (albumin)
- TTR (transthyretin)
- TF (transferrin)
- CSN1S1 (casein alpha s1)
- OR5K1 (olfactory receptor family 5 subfamily K member 1)
- CROCC (ciliary rootlet coiled-coil, rootletin)
- THAP3 (THAP domain containing 3)
- SIAE (sialic acid acetylesterase)
- GPT2 (glutamic--pyruvic transaminase 2)
- CD79A (CD79a molecule)
- INS (insulin)
- IGF1 (insulin like growth factor 1)
- IGFBP3 (insulin like growth factor binding protein 3)
- BCHE (butyrylcholinesterase)
- GPT (glutamic--pyruvic transaminase)
- PIGR (polymeric immunoglobulin receptor)
- PCSK7 (proprotein convertase subtilisin/kexin type 7)
- LCT (lactase)
- FADS2 (fatty acid desaturase 2)
- DAND5 (DAN domain BMP antagonist family member 5)
- CRP (C-reactive protein)
- HPD (4-hydroxyphenylpyruvate dioxygenase)
- NCR3 (natural cytotoxicity triggering receptor 3)
- NDP (norrin cystine knot growth factor NDP)
- GUSB (glucuronidase beta)
- PC (pyruvate carboxylase)
- OR10K2 (olfactory receptor family 10 subfamily K member 2)
- GLO1 (glyoxalase I)
- GPX3 (glutathione peroxidase 3)
- CP (ceruloplasmin)
- CD4 (CD4 molecule)
- GPX5 (glutathione peroxidase 5)
- GPX4 (glutathione peroxidase 4)
- GPX1 (glutathione peroxidase 1)
- SDC2 (syndecan 2)
- COG2 (component of oligomeric golgi complex 2)
- MGAM (maltase-glucoamylase)
- LEP (leptin)
- LPA (lipoprotein(a))
- SDC1 (syndecan 1)
- GH1 (growth hormone 1)
